WAGR syndrome
Homo sapiens, Alliance of Genome Resources disease annotations

A chromosomal deletion syndrome that is a nephroblastoma that results in a rare genetic syndrome in which affected children are predisposed to develop Wilms tumor, Aniridia (absence of the colored part of the eye, the iris), genitourinary anomalies, and mental retardation. The condition results from a deletion on chromosome 11 resulting in the loss of several genes. As such, it is one of the best studied examples of a condition caused by loss of neighbouring (contiguous) genes.

Identifier: DOID:14515
Synonyms: 11p partial monosomy syndrome; Chromosome 11p13 Deletion Syndrome; WAGR; WAGR Complex; WAGR complices; WAGR Contiguous Gene Syndrome
Parent terms: is a intellectual disability; is a aniridia; is a nephroblastoma; is a 46, XY Disorders of Sex Development; is a Chromosome 11p Deletion Syndrome; is a Hereditary Neoplastic Syndromes
Evidence codes: IEA electronic annotation

Associated genes (1):
- PAX6 (paired box 6): implicated via orthology, IEA based on Pax6 (Mmu)
